Set: pharyngeal morphology variant WBPhenotype:0000709
Species: Caenorhabditis elegans
Database: WormEnrichr library RNAi Phenotypes WormBase 2018
Set type: genes associated with a phenotype

Genes (20):
- efl-1 (E2F/DP family winged-helix DNA-binding domain-containing protein)
- cut-3 (Cuticlin-3)
- lin-53 (putative histone-binding protein lin-53)
- homt-1 (Alpha N-terminal protein methyltransferase 1)
- tam-1 (RING-type domain-containing protein)
- hda-1 (Histone deacetylase 1)
- let-418 (Protein let-418)
- tni-1 (Troponin I 1)
- lin-36 (Protein lin-36)
- apy-1 (Apyrase apy-1)
- cut-1 (Cuticlin-1)
- lin-37 (uncharacterized protein)
- ubc-18 (Ubiquitin-conjugating enzyme E2 ubc-18)
- pha-1 (F-box domain-containing protein;FTH domain-containing protein)
- sptf-3 (Specificity protein transcription factor 3)
- ire-1 (Serine/threonine-protein kinase;non-specific serine/threonine protein kinase)
- pek-1 (Eukaryotic translation initiation factor 2-alpha kinase pek-1)
- unc-27 (Troponin I 2)
- tni-3 (Troponin I 3)
- lin-35 (Retinoblastoma-like protein homolog lin-35)
